Gene set: TG(20:2n6/20:3(5Z,8Z,11Z)/20:4(8Z,11Z,14Z,17Z))
Species: Homo sapiens
Database: Harmonizome dataset HMDB Metabolites of Enzymes
Link: http://www.hmdb.ca/metabolites/HMDB53428
Set type: metabolite
Association: protein-metabolite associations by manual literature curation
Measurement: association by literature curation

Genes (34):
APOA1, APOA4, APOA5, APOB, APOC3, APOE, CD36, CEL, CES1, CETP, CPT1A, CPT1B, CPT2, DGAT1, DGAT2, LIPA, LIPC, LIPE, LIPF, LIPG, LPL, MGLL, MOGAT1, MOGAT2, MOGAT3,
MTTP, P4HB, PLB1, PNLIP, PNLIPRP1, PNLIPRP2, PNPLA3, PNPLA4, SLC27A1
